GO term: rRNA base methylation
Species: Candida albicans SC5314
Database: Gene Ontology annotations
Description: The addition of a methyl group to an atom in the nucleoside base portion of a nucleotide residue in an rRNA molecule.
Identifier: GO:0070475
Parent terms: is a rRNA methylation
Child terms with annotated genes: rRNA (guanine-N7)-methylation (1)
Aspect: biological process
Evidence codes: IBA biological aspect of ancestor

Genes annotated directly: involved in, IBA (4):
- CAALFM_C305860CA (25S rRNA (uracil2634-N3)-methyltransferase)
- CAALFM_CR02030CA (rRNA (cytosine-C5-)-methyltransferase)
- CAALFM_CR04170WA (rRNA (cytosine-C5-)-methyltransferase)
- NEP1 (18S rRNA pseudouridine methyltransferase)

Further genes annotated to more specific terms (1):
BUD23
